GO term: vesicle tethering complex
Species: Xenopus tropicalis
Database: Gene Ontology annotations
Description: Any protein complex that plays a role in vesicle tethering.
Identifier: GO:0099023
Parent terms: is a protein-containing complex
Child terms with annotated genes: exocyst (14); GARP complex (4); COG complex (8); TRAPP complex (12); HOPS complex (5); CORVET complex (5); Dsl1/NZR complex (2)
Aspect: cellular component
Evidence codes: IEA electronic annotation

Genes annotated directly (2):
- vps11 (VPS11, CORVET/HOPS core subunit): part of, IEA
- vps16 (VPS16, CORVET/HOPS core subunit): part of, IEA

Further genes annotated to more specific terms (46):
exoc4, vps53, rint1, trappc10, cog4, nbas, trappc6a, vps41, acacb, vps51, exoc3l2, trappc6b, trappc1, trappc5, exoc6, tgfbrap1, cog5, exoc3, trappc13, exoc1, exoc3l4, cog2, trappc4, cog6, exoc7,
trappc14, cog8, exoc2, vps18, exoc8, trappc8, cog1, exoc3l1, cog3, trappc3, exoc5, trappc3l, vps39, vps54, exoc6b, trappc12, vps8, tnfaip2, cog7, LOC105948196, vps52
